GO term: thrombin-activated receptor signaling pathway
Species: Gallus gallus
Database: Gene Ontology annotations
Description: A G protein-coupled receptor signaling pathway initiated by thrombin binding to its receptor on the surface of a target cell, and ending with the regulation of a downstream cellular process.
Identifier: GO:0070493
Synonyms: thrombin receptor signaling pathway; thrombin receptor signalling pathway
Parent terms: is a G protein-coupled receptor signaling pathway
Aspect: biological process
Evidence codes: IEA electronic annotation

Genes annotated directly: involved in, IEA (9):
PLEK F2RL1 F2RL2 P2RY8 VPS54 IQGAP2 DGKQ F2RL3 LOC416197
